# ZNF501 (zinc finger protein 501)

Organism: Homo sapiens
Source: ChEA3 tissue library, fibroblast
Content: genes co-expressed with the factor in samples of this tissue

Co-expressed genes (300):
PSMD10P3, HNRNPMP2, RP3-369A17.2, RP11-692C23.1, CLEC5A, CDIPTOSP, KRT222, RPL30P13, RP3-364H10.1, NAPSA, RP11-510M2.7, CTB-133G6.1, RP11-762B21.5, LARP4P, RP11-613H2.2, RBMS1P1, RGS17, PRDX3P1, LAGE3P1, SOD1P2, RP11-491H9.3, RP11-66N11.6, RP11-153M7.1, RP11-702C7.1, FUNDC2P3,
ZNF14, RPEP3, LIPI, RP11-15B17.2, AC012354.8, ADAM20P2, TMEM184C, AC006116.13, ATP5PBP7, RPS21P4, RP11-299J3.6, PCBP2P1, CTD-2583A14.1, IFT52, RP11-326C3.4, IMPA1, TRGVB, DDX10P1, GOLPH3L, MRPL42, RP11-170L3.4, MTCYBP32, OR7E83P, NUDT16L2P, HIBCH,
SLC30A9, ZNF214, TMPRSS11A, RP11-43D4.2, KIAA1586, UBE2D3, NFIA, RP1-107N3.1, ASS1P1, DUTP2, FGF7, PXDNL, ARL2BPP4, GGT4P, RP11-681L4.2, BBS10, CTB-96E2.2, AC012065.5, RP11-454L9.2, KRT8P24, SMC4P1, ITGB3BP, MORF4L1, HEMGN, ARR3,
PAIP1, ANGPTL6, ZNF92, ZNF596, RP11-157L3.10, MRPS21P9, TRAPPC6B, GSTA4, ALG6, CTD-2015H6.2, PTGES3, N4BP2L1, CFAP53, OR7E122P, OR1F1, AC003006.7, ZC2HC1A, LAP3P2, ANKRD49, H3-3B, SMG1P4, SAMD8, UBE2B, RP11-386B13.1, GPR15,
ELMOD2, TMEM126B, RP5-1065J22.4, RP11-861L17.2, TVP23CP1, RP11-820K3.4, PPIL4, EEF1A1P36, HNRNPA1L2, VN1R46P, ARF4P4, PIGF, VNN3P, RPL23AP66, MGST1, INHBC, SLC9A9, RPS2P41, EVI2A, SOWAHA, CCDC82, ZNF669, GAPDHP55, ZNF812P, CFAP43,
TMEM263, RNASE2, PGAM1P1, HPS3, RP11-63K6.1, RP11-344N17.3, RNASE3, RP11-344N17.15, ZNF354A, ZNF22, HSD17B11, TYW1, OR13C6P, SDCBP, PRDX3, H2AZ1, TPK1, BNIP2, FAM209A, METTL18, HSF2, IDH1, RPS3AP43, ZCCHC7, ZNF708,
ABRAXAS1, SHOC2, ZNF135, PHOSPHO2, DPY19L1P2, TBL1XR1, TRAPPC3L, MTHFD2L, TOP1P1, RP11-12A20.4, METAP1, DNAJB14, OR2S1P, NDUFA5, RP11-458F8.1, GNG2, RP11-157K17.5, RNF183, CSNK1G3, SDCBPP3, AP002962.1, CAPN14, RPL15, YEATS4, OR7E162P,
SRSF3, AC097711.1, NDUFV2P1, FAM163A, MED28, RNASE4, AC069282.6, RPS27AP3, CARNMT1, OR7E36P, CIBAR1, TRMT5, IFTAP, HMGB2P1, HNRNPA3P15, HSPE1-MOB4, RP11-184I16.3, TMEM209, LYSET, RDH8, HNRNPH1, RP13-228J13.6, GOLGA8O, SNX6P1, RP11-503I22.2,
RP11-480G7.2, UPF2, SSX9P, CLEC4E, RPS3P1, MTCO1P47, STMN1, TMX1, TARDBPP2, MAGOHB, PCMTD2, CTD-3006G17.2, MAP9, RORC, ZNF195, GET1, CEP57, ZNF625, RP11-484L7.2, ERI1, COPS8, FASTKD1, EIF3M, TSPAN6, BNC2,
DCDC2B, RPL21P8, CUL2, LRIF1, NR2C1, ASMT, TMSB15A, PAIP2, BCO1, PPIL3, SKA2, ENTR1P2, GLDN, TMEM128, RPL21P123, SNRPE, ZNF418, ZNF644, GAPDHP74, INO80, PARPBP, SEPTIN7, MREG, TEKT5, RP11-474L11.5,
C21orf91, ZNF790, HPF1, RP11-925D8.1, RP11-208G20.3, NIT2, RP11-432B6.3, FBLL1, FOXL2NB, GOLGA6L11P, PSMA4, OGA, ARL5A, CNIH1, CFAP97, ARL2BPP8, CTD-2158P22.1, EIF2S3, MSMO1, COMMD3-BMI1, CHCHD3, RP11-312J18.3, BTNL10P, AGA, DPH6,
SUB1P4, PSMA2, CTD-2562G15.2, RP11-325O24.1, EIF4E, ACOT6, ZNF287, RP3-415N12.1, GRPEL2, HAT1, ERCC6L2, ZNF529, ZMYM5, MAT2B, RP11-460N11.2, AC007899.3, DMTF1, RO60, PWWP2A, GPR171, ACTR6, DRAM2, RPS27AP1, RPS3AP32, SUMO2
